GO term: retinoic acid catabolic process
Species: Mus musculus
Database: Gene Ontology annotations
Description: The chemical reactions and pathways resulting in the breakdown of retinoic acid, one of the three components that makes up vitamin A.
Identifier: GO:0034653
Synonyms: retinoic acid breakdown; retinoic acid catabolism; retinoic acid degradation; vitamin A1 acid catabolic process
Parent terms: is a diterpenoid catabolic process; is a fat-soluble vitamin catabolic process; is a retinoic acid metabolic process; is a monocarboxylic acid catabolic process
Aspect: biological process
Evidence codes: IBA biological aspect of ancestor; IC inferred by curator; IDA direct assay; IEA electronic annotation; ISO sequence orthology; ISS sequence or structural similarity

Genes annotated directly (4):
- Cyp26a1 (cytochrome P450, family 26, subfamily a, polypeptide 1): acts upstream of or within, ISO PMID:10588879 | involved in, IDA PMID:9250660; IBA; IEA; ISO
- Cyp26b1 (cytochrome P450, family 26, subfamily b, polypeptide 1): acts upstream of or within, IC PMID:22366455 | involved in, IBA; ISO; IEA
- Cyp26c1 (cytochrome P450, family 26, subfamily c, polypeptide 1): involved in, IBA; IEA; ISO
- Cyp2w1 (cytochrome P450, family 2, subfamily w, polypeptide 1): involved in, ISS; IEA; ISO
